Gene set: glycogen binding
Species: Homo sapiens
Database: Harmonizome dataset GO Molecular Function Annotations 2023
Description: Interacting selectively and non-covalently with glycogen. (Gene Ontology, GO_2001069)
Link: http://amigo.geneontology.org/amigo/term/GO:2001069
Set type: molecular function
Association: gene-molecular function associations from curated gene annotations
Measurement: association by literature curation

Genes (8):
- STBD1 (starch binding domain 1)
- PPP1R3F (protein phosphatase 1 regulatory subunit 3F)
- PPP1R3C (protein phosphatase 1 regulatory subunit 3C)
- PPP1R3D (protein phosphatase 1 regulatory subunit 3D)
- PPP1R3A (protein phosphatase 1 regulatory subunit 3A)
- PPP1R3G (protein phosphatase 1 regulatory subunit 3G)
- PPP1R3B (protein phosphatase 1 regulatory subunit 3B)
- PPP1R3E (protein phosphatase 1 regulatory subunit 3E)
